# Tissue expression cluster 76: Non-specific - Metabolism

Organism: Homo sapiens
Source: Human Protein Atlas

Genes (465):
AADAC, AAGAB, ABCA1, ABCC9, ABHD10, ABHD14B, ABLIM3, ACAD10, ACAD8, ACADM, ACBD5, ACO1, ACOT11, ACOT13, ACOT2, ACP1, ACY1, ADHFE1, AFG1L, AGMAT, AGXT2, AIFM1, AK2, AK3, AK4,
AK4P3, AKR1A1, ALAD, ALAS1, ALDH3A2, ALDH6A1, ALDH9A1, ALDOB, AMACR, ANAPC13, ANXA9, AOX1, AP3S2, AP5M1, APEH, APOOL, APTX, ARL5B, ARV1, ASCC3, ATP1A1, ATP6V1D, ATP6V1G1, AUH, AVPR1A,
BCO2, BIVM, BKGD, BORCS7, BPHL, C19orf12, C4B, C6orf120, CAAP1, CARNMT1, CCDC25, CCDC47, CCNG1, CD14, CDADC1, CDC26, CERS2, CGNL1, CHCHD2, CHP1, CHPT1, CHUK, CIAO1, CIAO2A, CISD2,
CLCN5, CLDN12, CLINT1, CLPX, CLYBL, CMAS, CMBL, COBLL1, COLEC11, COQ10B, COQ6, COX15, COX18, COX20, CPEB4, CPPED1, CPT2, CRADD, CREG1, CRLS1, CRYBB3, CRYL1, CYP2J2, CYP51A1, CYSTM1,
D2HGDH, DARS2, DBI, DBT, DCAF13, DCPH1, DCUN1D4, DECR1, DENND10, DEPDC4, DERA, DESI1, DHCR24, DHCR7, DHRS4L2, DHRS7B, DNAAF2, DNAJC12, DNAJC16, DNAJC19, DOP1B, DPM1, DPY30, DUSP16, EBP,
EBPL, ECHDC1, EEF1AKMT1, EFL1, EI24, EIF4EBP2, ELOVL6, EMC3, ENSG00000255639, ENSG00000285330, ENTPD5, ENY2, EPB41L5, EPHX1, ERGIC1, ERI2, ETFA, ETFB, ETFDH, ETFRF1, F8A2, FAABTP, FAHD1, FAM120A, FAM185A,
FAM91A1, FASTKD2, FASTKD3, FBXO8, FBXO9, FDPS, FGF23, FH, FN3K, FNDC4, FNIP2, FOXRED1, FRRS1, FTCDNL1, FXN, GABARAPL1, GALK2, GALM, GALNT1, GATD3, GBA3, GBE1, GCLM, GFM1, GFM2,
GLO1, GLYR1, GOLT1B, GPAT3, GPBP1L1, GPHRA, GPHRB, GRB14, GRPEL1, GSR, GSTA1, GSTK1, GSTM4, GSTO1, GTPBP10, HADH, HAGH, HDAC8, HDHD2, HIBADH, HIBCH, HINT1, HINT2, HMGCR, HMGN3,
HOGA1, HS1BP3, HSD17B10, HSD17B12, HSD17B4, HSDL2, HSPA9, HUS1, IBTK, IDH1, IDI1, IDNK, IER3IP1, IFIT1, IL17RB, IMMP2L, IPMK, IVD, KANK1, KCNN2, KCTD21, KCTD3, KHK, KIAA1671, KICS2,
KLHDC2, KRCC1, L2HGDH, LACTB2, LARP4, LDHD, LEO1, LIN7C, LOC128125822, LRMDA, LRRC28, LYPLA1, LYPLAL1, LYSMD3, MAIP1, MARCHF5, MAT2B, MBNL2, MCCC1, MCCC2, MCEE, MED11, METTL15, MGST1, MIA2,
MICU1, MICU2, MIEF1, MIMS2, MINPP1, MIPEP, MIX23, MKKS, MLEC, MMACHC, MOCOS, MOCS2, MPC2, MRPL13, MRPL19, MRPL22, MRPL24, MRPL32, MRPL39, MRPL40, MRPL42, MRPL46, MRPS28, MRPS35, MRPS5,
MSH3, MT1F, MT1G, MT1H, MTERF3, MTFR1, MTHFD2L, MTRES1, MTSS1, NANP, NARS1, NARS2, NCOA4, NCOR1, NDFIP2, NDUFAF1, NFS1, NHLRC1, NIPSNAP3A, NLN, NOP10, NQO2, NR1H4, NR3C2, NUDT12,
NUDT13, NUDT15, NUDT6, NUDT7, OARD1, OCIAD1, OGDHL, OMA1, OSBP, OSBPL9, OSGEP, OXSM, PALS1, PARP3, PBLD, PCBD1, PCCB, PDE11A, PDE12, PDE8A, PDP2, PDSS2, PEBP1, PET117, PEX3,
PHB1, PIGY, PIN4, PLGRKT, PLPBP, PMPCB, PNPLA4, POLR2K, POR, PPARA, PPARGC1A, PPFIBP2, PPIF, PRDX1, PRDX3, PRORP, PSAP, PSMA3, PSMB1, PTPN3, PTS, PYROXD1, PYURF, RAB14, RAB1A,
RABGGTB, RARS1, RARS2, RBFA, RBKS, RBP5, RCAN1, RGN, RMND1, RNF152, RNF181, RNF5, RNLS, RPL7L1, RRAS2, RTCB, SALL1, SAR1B, SCAP, SCO1, SCYL2, SDHAF3, SDHC, SDHD, SELENOI,
SEPHS1, SERINC5, SERPINA5, SGPL1, SHH, SHLD2, SIAE, SIAH2, SIRT5, SKIDA1, SLC16A2, SLC22A5, SLC25A44, SLC2A9, SLC35B1, SLC38A2, SLC7A2, SMIM7, SNIP1, SNRPG, SNTB1, SNX4, SOCS6, SOD1, SOWAHB,
SPPL2A, SPTSSA, SRP9, ST3GAL1, ST3GAL6, SUCLG1, SUCLG2, SUGCT, SUOX, SYAP1, SYNJ2BP, TACO1, TBC1D23, TBCA, TCTA, TEFM, TFB2M, TFG, THNSL2, TM7SF2, TM7SF3, TMCO6, TMED5, TMEM135, TMEM167A,
TMEM186, TMEM192, TMEM230, TMEM33, TMEM37, TMEM60, TMT1B, TMX1, TOR1A, TOR1AIP2, TPD52L1, TPMT, TRIQK, TRMT10A, TRMT61B, TRUB2, TSFM, TSLIG1, TXLNA, TXN2, TXNDC9, UBE2H, UBE2K, UBE2W, UCHL3,
UGT1A9, UNG, UPP2, UPRT, UROD, VAMP7, VPS26C, VWA8, WASL, ZBED11, ZHX1, ZNF680, ZNF684, ZNF69, ZNF790
